GOCC_INTERLEUKIN_5_RECEPTOR_COMPLEX
Homo sapiens, MSigDB 2026.2.Hs, GO cellular component

interleukin-5 receptor complex

Exact source: GO:0005895

Members (7):
JAK2, JAK1, IL5, TYK2, CSF2RB, SDCBP, IL5RA
